Gene set: POU5F1
Species: Homo sapiens
Database: Harmonizome dataset Pathway Commons Protein-Protein Interactions
Description: POU class 5 homeobox 1. This gene encodes a transcription factor containing a POU homeodomain that plays a key role in embryonic development and stem cell pluripotency. Aberrant expression of this gene in adult tissues is associated with tumorigenesis. This gene can participate in a translocation with the Ewing's sarcoma gene on chromosome 21, which also leads to tumor formation. Alternative splicing, as well as usage of alternative AUG and non-AUG translation initiation codons, results in multiple isoforms. One of the AUG start codons is polymorphic in human populations. Related pseudogenes have been identified on chromosomes 1, 3, 8, 10, and 12. [provided by RefSeq, Oct 2013] (NCBI Entrez Gene Database, 5460)
Link: http://www.ncbi.nlm.nih.gov/gene/5460
Set type: interacting protein
Association: protein-protein associations from low-throughput or high-throughput protein-protein interaction data
Measurement: association by data aggregation

Genes (74):
- ACTA1 (actin alpha 1, skeletal muscle)
- ACTG1 (actin gamma 1)
- AGR2 (anterior gradient 2, protein disulphide isomerase family member)
- AR (androgen receptor)
- CAPNS1 (calpain small subunit 1)
- CETN2 (centrin 2)
- CTCF (CCCTC-binding factor)
- EEF1A1 (eukaryotic translation elongation factor 1 alpha 1)
- EEF2 (eukaryotic translation elongation factor 2)
- EHMT2 (euchromatic histone lysine methyltransferase 2)
- EIF5B (eukaryotic translation initiation factor 5B)
- ETS2 (ETS proto-oncogene 2, transcription factor)
- EWSR1 (EWS RNA binding protein 1)
- EZH2 (enhancer of zeste 2 polycomb repressive complex 2 subunit)
- FKBP7 (FKBP prolyl isomerase 7)
- FOXD3 (forkhead box D3)
- GAPDH (glyceraldehyde-3-phosphate dehydrogenase)
- H1-6 (H1.6 linker histone, cluster member)
- HMGB1 (high mobility group box 1)
- HMGB2 (high mobility group box 2)
- HNF4A (hepatocyte nuclear factor 4 alpha)
- HNRNPK (heterogeneous nuclear ribonucleoprotein K)
- ITCH (itchy E3 ubiquitin protein ligase)
- KDM6A (lysine demethylase 6A)
- KLF4 (KLF transcription factor 4)
- KRT1 (keratin 1)
- KRT10 (keratin 10)
- KRT14 (keratin 14)
- KRT19 (keratin 19)
- KRT2 (keratin 2)
- KRT9 (keratin 9)
- MAPK1 (mitogen-activated protein kinase 1)
- MAPK3 (mitogen-activated protein kinase 3)
- MBD3 (methyl-CpG binding domain protein 3)
- MNAT1 (MNAT1 component of CDK activating kinase)
- MYC (MYC proto-oncogene, bHLH transcription factor)
- NR0B1 (nuclear receptor subfamily 0 group B member 1)
- NR2F2 (nuclear receptor subfamily 2 group F member 2)
- NUCLEOLIN (nucleolin multifunctional protein)
- PIM1 (Pim-1 proto-oncogene, serine/threonine kinase)
- PPIA (peptidylprolyl isomerase A)
- PRKACA (protein kinase cAMP-activated catalytic subunit alpha)
- PSMD10 (proteasome 26S subunit, non-ATPase 10)
- PURA (purine rich element binding protein A)
- PURB (purine rich element binding protein B)
- RAD23B (RAD23 nucleotide excision repair protein B)
- RNF2 (ring finger protein 2)
- RPL22 (ribosomal protein L22)
- RPL24 (ribosomal protein L24)
- RPL29 (ribosomal protein L29)
- RPL30 (ribosomal protein L30)
- RPL31 (ribosomal protein L31)
- RPS19 (ribosomal protein S19)
- RPS23 (ribosomal protein S23)
- RPS25 (ribosomal protein S25)
- SALL4 (spalt like transcription factor 4)
- SETDB1 (SET domain bifurcated histone lysine methyltransferase 1)
- SOX10 (SRY-box transcription factor 10)
- SOX2 (SRY-box transcription factor 2)
- SOX8 (SRY-box transcription factor 8)
- SRSF3 (serine and arginine rich splicing factor 3)
- SUMO1 (small ubiquitin like modifier 1)
- TRA2B (transformer 2 beta homolog)
- TRIM28 (tripartite motif containing 28)
- TUBA1A (tubulin alpha 1a)
- TUBB4A (tubulin beta 4A class IVa)
- UBC (ubiquitin C)
- UBE2E1 (ubiquitin conjugating enzyme E2 E1)
- WDR5 (WD repeat domain 5)
- WWP2 (WW domain containing E3 ubiquitin protein ligase 2)
- XPC (XPC complex subunit, DNA damage recognition and repair factor)
- YBX1 (Y-box binding protein 1)
- ZNF143 (zinc finger protein 143)
- ZNF281 (zinc finger protein 281)
